Organism: Homo sapiens
Source: Probes & Drugs

Targets (7):
- APP (amyloid beta precursor protein): biochemical pActivity 5.0
- BACE1 (beta-secretase 1): biochemical pActivity 5.52
- CYP3A4 (cytochrome P450 family 3 subfamily A member 4): biochemical pActivity 5.4
- HBB (hemoglobin subunit beta): biochemical pActivity 4.6
- HSD17B10 (hydroxysteroid 17-beta dehydrogenase 10): biochemical pActivity 4.5
- LMNA (lamin A/C): biochemical pActivity 4.7
- MAPT (microtubule associated protein tau): biochemical pActivity 4.75

Compound: ISOGINKGETIN
